# regulation of cellular response to testosterone stimulus (GO:2000654)

Organism: Mus musculus
Source: miEAA, GO Annotations indirect mature

microRNAs (2):
mmu-miR-15a-5p, mmu-miR-297a-5p
